bottom
Homo sapiens, Harmonizome dataset GeneRIF Biological Term Annotations

Set type: biological term
Association: gene-biological term associations from literature-supported statements describing functions of genes
Measurement: association by literature curation

Genes (7):
- CYP2D6 (cytochrome P450 family 2 subfamily D member 6 (gene/pseudogene))
- GBX2 (gastrulation brain homeobox 2)
- APOH (apolipoprotein H)
- TCF7L2 (transcription factor 7 like 2)
- ZMPSTE24 (zinc metallopeptidase STE24)
- AGTR1 (angiotensin II receptor type 1)
- SMYD3 (SET and MYND domain containing 3)
